GO term: UDP-glucosylation
Species: Arabidopsis thaliana
Database: Gene Ontology annotations
Description: The covalent attachment of a UDP-glucose residue to a substrate molecule.
Identifier: GO:0097359
Parent terms: is a UDP-alpha-D-glucose metabolic process
Aspect: biological process
Evidence codes: IDA direct assay; IEA electronic annotation

Genes annotated directly (2):
- EBS1 (EMS-MUTAGENIZED BRI1 SUPPRESSOR 1): involved in, IEA
- UGT76B1 (UDP-Glycosyltransferase superfamily protein): involved in, IDA
